Disease: Hyperactive deep tendon reflexes
Species: Homo sapiens
Database: DisGeNET, all sources
UMLS: C1846176
Class: Finding

Score 0.1 to 0.3 (32):
TIMM8A, EGF, GALC, GJA1, KCNC3, MAB21L1, MECP2, MRE11, PMP22, PRNP, PRPS1, ATXN1, ATXN2, SCN8A, SDHA, SDHB, SDHD, SLC2A1, OFD1, PRSS12, ATP6AP2, STUB1, CNNM2, SMG9, ASXL3,
C19orf12, PRRT2, TANGO2, UROC1, BEAN1, SAMD9L, SDHAF1
